Organism: Rattus norvegicus
Source: Alliance of Genome Resources disease annotations
Evidence codes: IEA electronic annotation

Associated genes (1):
- Slc25a46 (solute carrier family 25, member 46): implicated via orthology, IEA based on SLC25A46 (Hsa)

Disease: pontocerebellar hypoplasia type 1E
A pontocerebellar hypoplasia type 1 characterized by onset shortly after birth of severe hypotonia and respiratory insufficiency with most patients dying within weeks of birth that has material basis in homozygous or compound heterozygous mutation in the SLC25A46 gene on chromosome 5q22.1.
Identifier: DOID:0112330
Synonyms: PCH1E
Parent terms: is a autosomal recessive disease; is a pontocerebellar hypoplasia type 1
